Organism: Sus scrofa
Source: Gene Ontology annotations
Aspect: cellular component
Evidence codes: IEA electronic annotation

Genes annotated directly (3):
- VIPAS39 (VPS33B interacting protein, apical-basolateral polarity regulator, spe-39 homolog): part of, IEA
- VPS11 (VPS11 core subunit of CORVET and HOPS complexes): part of, IEA
- VPS16 (VPS16 core subunit of CORVET and HOPS complexes): part of, IEA

Further genes annotated to more specific terms (53):
- EXOC5 (exocyst complex component 5)
- TRAPPC2L (trafficking protein particle complex subunit 2L)
- VPS41 (VPS41 subunit of HOPS complex)
- EXOC3L1 (exocyst complex component 3 like 1)
- TRAPPC5 (trafficking protein particle complex subunit 5)
- TRAPPC12 (trafficking protein particle complex subunit 12)
- VPS54 (VPS54 subunit of GARP complex)
- EXOC1 (exocyst complex component 1)
- TRAPPC2 (trafficking protein particle complex subunit 2)
- AKTIP (AKT interacting protein)
- TRAPPC3 (trafficking protein particle complex subunit 3)
- COG4 (component of oligomeric golgi complex 4)
- CDC42 (cell division cycle 42)
- EXOC7 (exocyst complex component 7)
- TRAPPC8 (trafficking protein particle complex subunit 8)
- COG7 (component of oligomeric golgi complex 7)
- SH3BP1 (SH3 domain binding protein 1)
- EXOC3L4 (exocyst complex component 3 like 4)
- COG3 (component of oligomeric golgi complex 3)
- EIPR1 (EARP complex and GARP complex interacting protein 1)
- ZW10 (zw10 kinetochore protein)
- EXOC8 (exocyst complex component 8)
- EXOC2 (exocyst complex component 2)
- TGFBRAP1 (transforming growth factor beta receptor associated protein 1)
- RINT1 (RAD50 interactor 1)
- TRAPPC9 (trafficking protein particle complex subunit 9)
- VPS8 (VPS8 subunit of CORVET complex)
- EXOC6B (exocyst complex component 6B)
- TRAPPC3L (trafficking protein particle complex subunit 3L)
- VPS18 (VPS18 core subunit of CORVET and HOPS complexes)
- COG2 (component of oligomeric golgi complex 2)
- VPS52 (VPS52 subunit of GARP complex)
- COG6 (component of oligomeric golgi complex 6)
- EXOC3 (exocyst complex component 3)
- STX17 (syntaxin 17)
- EXOC4 (exocyst complex component 4)
- TRAPPC6A (trafficking protein particle complex subunit 6A)
- COG1 (component of oligomeric golgi complex 1)
- NBAS
- TRAPPC10 (trafficking protein particle complex subunit 10)
- EXOC3L2 (exocyst complex component 3 like 2)
- EXOC6 (exocyst complex component 6)
- TRAPPC14 (trafficking protein particle complex subunit 14)
- VPS51 (VPS51 subunit of GARP complex)
- TRAPPC11 (trafficking protein particle complex subunit 11)
- COG5 (component of oligomeric golgi complex 5)
- TNFAIP2 (TNF alpha induced protein 2)
- TMEM115 (transmembrane protein 115)
- MYRIP (myosin VIIA and Rab interacting protein)
- HOOK2
- VPS53 (VPS53 subunit of GARP complex)
- COG8 (component of oligomeric golgi complex 8)
- TRAPPC4 (trafficking protein particle complex subunit 4)

GO term: vesicle tethering complex
Any protein complex that plays a role in vesicle tethering.
Identifier: GO:0099023
Parent terms: is a protein-containing complex
Child terms with annotated genes: exocyst (15); GARP complex (5); COG complex (10); TRAPP complex (13); HOPS complex (7); CORVET complex (5); Dsl1/NZR complex (3)
